neonatal/infantile epilepsy syndrome
Homo sapiens, GenCC gene-disease validity submissions

Identifier: MONDO:0100022

Genes (1):
- KCNH5 (potassium voltage-gated channel subfamily H member 5): definitive (autosomal dominant, ClinGen) PMID:23647072 PMID:24133262
